creatine transmembrane transporter activity
Rattus norvegicus, Gene Ontology annotations

Enables the transfer of creatine from one side of a membrane to the other. Creatine is a compound synthesized from the amino acids arginine, glycine, and methionine that occurs in muscle.

Identifier: GO:0005308
Parent terms: is a monocarboxylic acid transmembrane transporter activity; is a modified amino acid transmembrane transporter activity
Child terms with annotated genes: creatine:sodium symporter activity (1)
Aspect: molecular function
Evidence codes: IDA direct assay; IEA electronic annotation; IMP mutant phenotype; ISO sequence orthology

Genes annotated directly (4):
- Slc6a8 (solute carrier family 6 member 8): enables, IDA PMID:8297374
- Slc6a13 (solute carrier family 6 member 13): enables, IDA (has target start location external side of plasma membrane; has target end location cytoplasmic side of plasma membrane) PMID:22384273
- Slc16a12 (solute carrier family 16, member 12): enables, IDA PMID:34075817; IEA; ISO
- Slc16a9 (solute carrier family 16, member 9): enables, IMP PMID:34075817; IEA; ISO
